autosomal recessive ataxia due to PEX10 deficiency
Homo sapiens, GenCC gene-disease validity submissions

Identifier: MONDO:0016614

Genes (1):
- PEX10 (peroxisomal biogenesis factor 10): supportive (autosomal recessive, Orphanet) PMID:20695019
